# HP_ABNORMAL_LYMPHOCYTE_COUNT

Organism: Homo sapiens
Source: MSigDB 2026.2.Hs, Human Phenotype Ontology

Abnormal lymphocyte count. Any abnormality in the total number of lymphocytes in the blood. []

Members (219):
RFX5, SAMD9, TNFRSF13B, MDM4, SASH3, ELF4, ORAI1, RAP1B, AK2, GATA2, IVNS1ABP, NRAS, LMNB2, PSMB4, MALT1, CLPB, TRAF3, SPRED2, CD3G, CXCR4, CDCA7, IKBKG, REL, ATM, PNP,
HELLS, ADA2, RNU6ATAC, WDR1, PTPRC, LRBA, ITPR3, NAE1, IRF1, IL7R, CDH23, TOM1, SAT1, IGHM, JAK3, MSN, MCM10, RNASEH2B, IGLL1, FOCAD, NHEJ1, RFXAP, CTLA4, RRAS2, USP48,
XIAP, STAT1, ZAP70, FCHO1, CIITA, EXTL3, PI4KA, PRIM1, RAG1, BCL11B, PIK3CG, CD81, MTHFD1, AP1S3, IRF4, STAT5B, BTNL2, GTF2H5, RECQL4, ALG12, SLC19A1, NFKBIA, CARD9, PGM3, IL2RA,
CTNNBL1, MAP3K14, TCIRG1, FLVCR1, SRP19, TNFRSF13C, C1GALT1C1, PTEN, CD79B, CORO1A, CD40LG, MYD88, FAS, PRKDC, RAG2, COPG1, STAT2, FASLG, XRCC4, MYSM1, CYBC1, ELANE, RFXANK, TCN2, IL27RA,
KNSTRN, NAF1, SLC39A7, DOCK8, IRAK1, SPI1, CD79A, LAT, NBN, IKZF3, RC3H1, IRAK4, SH2D1A, UNC119, STAT4, IL21, RBSN, UHRF1, TINF2, LBR, STIM1, G6PC3, SKIC2, MAN2B2, IFIH1,
FLT3LG, SYK, CBLB, DNMT3B, NFKB2, CD247, CD19, CHD7, FOXN1, IL2RG, GFI1, PTCRA, TERC, SP110, IL6ST, ATRX, ARPC1B, CD3E, ZBTB24, DCLRE1B, RAC2, ACP5, POMP, DEF6, PIK3R1,
ADAMTS3, STING1, NCAPG2, SPP1, IL36RN, CTPS1, TOP2B, GINS1, TP53, YWHAZ, PIK3CD, NCKAP1L, STK4, CCBE1, IL7, ATP11A, CARD11, TTI2, RMRP, POLD1, COPZ1, TTC7A, GALE, CD3D, TPP2,
RIPK1, CASP10, TNFRSF9, LYN, DMRT2, ICOS, BTK, ADA, TERT, SKIC3, FBXL4, TLR8, B2M, DOCK2, ARHGEF1, TRNT1, TNFAIP3, PRKCD, TCF3, POLD3, USP8, DCLRE1C, TBX2, TFR2, IKZF1,
WAS, IKZF2, ICOSLG, BRAF, MS4A1, CR2, EIF2AK3, FAT4, SMARCAL1, EPG5, GINS3, NR3C1, TLR7, RNF31, HLA-DRB1, RPA1, FNIP1, PSMB9, SGPL1

Exact source: HP:0040088
